Organism: Mus musculus
Source: Gene Ontology annotations
Aspect: cellular component
Evidence codes: IEA electronic annotation; ISO sequence orthology

Genes annotated directly (1):
- Egfr (epidermal growth factor receptor): located in, IEA; ISO

GO term: multivesicular body, internal vesicle lumen
The volume enclosed by the membrane of the multivesicular body internal vesicle.
Identifier: GO:0097489
Parent terms: is a vesicle lumen; is a endosomal intralumenal vesicle lumen; part of multivesicular body, internal vesicle
